Organism: Xenopus tropicalis
Source: Alliance of Genome Resources disease annotations
Evidence codes: IEA electronic annotation

Associated genes (1):
- gucy2d (guanylate cyclase 2D, membrane (retina-specific)): implicated via orthology, IEA based on GUCY2D (Hsa), Gucy2e (Mmu)

Disease: Leber congenital amaurosis 1
A Leber congenital amaurosis characterized by severe cone-rod dystrophy with photophobia, high hyperopia, and poor but stable vision with no visual improvement and that has material basis in mutation in the GUCY2D gene on chromosome 17p13.
Identifier: DOID:0110078
Synonyms: amaurosis congenita of Leber I; amaurosis congenita of Leber, type 1; CRB; LCA1; Leber congenital amaurosis, type 1
Parent terms: is a autosomal recessive disease; is a Leber congenital amaurosis
